increased split sister centromeres in early mitosis
Schizosaccharomyces pombe, PomBase single-locus phenotype annotations

A cellular process phenotype in which mitotic sister chromatid cohesion is increased at the centromeres in early mitosis. Contromeric cohesion is usually protected until  the metaphase anaphase transition.

Identifier: FYPO:0008312
Synonyms: increased sister kinetochore dissociation at centromeres
Parent terms: is a abnormal mitotic sister chromatid cohesion

Genes whose perturbation gives this phenotype (1):
- sor1 (sororin): sor1delta (deletion, microscopy) PMID:38830897
